GO term: nucleoside:sodium symporter activity
Species: Macaca mulatta
Database: Gene Ontology annotations
Description: Enables the transfer of a solute or solutes from one side of a membrane to the other according to the reaction: nucleoside(out) + Na+(out) = nucleoside(in) + Na+(in).
Identifier: GO:0005415
Parent terms: is a nucleoside transmembrane transporter activity; is a solute:sodium symporter activity
Child terms with annotated genes: pyrimidine- and adenosine-specific:sodium symporter activity (3)
Aspect: molecular function
Evidence codes: IBA biological aspect of ancestor; IEA electronic annotation

Genes annotated directly (1):
- SLC28A2 (solute carrier family 28 member 2): enables, IBA; IEA

Further genes annotated to more specific terms (2):
- SLC28A1 (solute carrier family 28 member 1)
- SLC28A3 (solute carrier family 28 member 3)
